Disease: Secondary Neoplasm
Species: Homo sapiens
Database: DisGeNET, all sources
UMLS: C2939419
Class: Neoplastic Process

Score 0.1 to 0.3 (115):
ACTB, AKT1, ALK, KLK3, AR, CCND1, BCL2, BRCA1, BRAF, CALCA, CAV1, CD44, CDH1, CDKN2A, CEACAM5, CEACAM3, CEACAM7, CTNNB1, EGF, EGFR, ERBB2, ERG, ESR1, EZH2, F3,
FLT1, FN1, FOLH1, GATA3, HGF, HIF1A, ICAM1, IFNG, IGF1R, CCN1, IL2, IL6, CXCL8, CD82, KDR, KISS1, KIT, KRAS, KRT19, EPCAM, SMAD4, MET, MMP2, MMP9, MMP13,
MUC1, MYC, MYCN, NME1, NRAS, PEBP1, PDGFRA, PGR, ABCB1, PIK3CA, PIK3CB, PIK3CD, PIK3CG, PLAG1, MAPK1, PROS1, PSG2, PTEN, PTGS2, PTHLH, RET, S100A4, CCL2, CXCL12, SLC5A5,
SNAI1, FSCN1, SPP1, SST, STAT3, ZEB1, TG, TGFB1, TIMP1, TNF, TP53, TWIST1, TYR, VEGFA, VEGFC, EZR, VIM, CXCR4, MTA1, NPEPPS, ZEB2, NDRG1, PDPN, HPSE, PTP4A3,
DKK1, SMUG1, BRMS1, SETD2, CD274, CERS2, PSAT1, KRT20, MACC1, MALAT1, MIR21, MIR34A, HOTAIR, LOC110806263, H3P10

Score below 0.1, mostly text-mined (2377):
CA9, CTLA4, EPHB2, FOXM1, GUCY2C, HMGB1, IL10, MGMT, MMP1, SDHB, HMGA2, AFP, ALDH1A1, CHGA, DCC, ATN1, CTTN, FLT4, HSP90AA1, LGALS3, LOX, PLAU, MAPK3, SLN, STK11,
TGFBR2, TIMP3, TYMS, BAP1, ACKR3, LINC01194, MIR10B, MIR145, APC, AXL, CYP19A1, ETV4, FOXO3, HLA-A, HSPA5, IGF1, STMN1, MEN1, SERPINE1, PECAM1, PLG, PTCH1, PTK2, MAP2K4, SOX2,
TIMP2, TP73, VDR, RECK, TNFSF11, PROM1, AGR2, POSTN, SMR3B, SIRT1, COL18A1, ARHGAP24, MTDH, MIR126, ANXA2, ATM, BSG, RUNX2, RUNX3, CLU, CCN2, EPHA2, ERBB3, ETS1, F9,
MLANA, MTOR, GRPR, HRAS, TNC, IL1B, ITGA5, LGALS1, MDK, MT-CO2, NOTCH1, NT5E, TNFRSF11B, PAEP, PCNA, POU5F1, PPARG, TAS2R38, S100A6, SNAI2, TBX1, TGM2, NKX2-1, PSCA, CCDC6,
TP63, MSLN, CXCR6, TBC1D9, CLEC1B, TMEM8B, CDCP1, MUC16, RTL1, MIR146A, MIR200A, MIR200C, MIR205, POU5F1P3, POU5F1P4, CD24, MTCO2P12, JAG1, ALB, ANPEP, AREG, BMI1, CALR, CD36, CD47,
CD151, CDH11, CLDN4, MAPK14, CSF1, CSF2, DPP4, PTK2B, FGFR1, FOXO1, GAST, CXCL1, HSPA4, IGFBP3, IL7, IRF1, LASP1, LCN2, LDHA, LEP, MC1R, MCAM, MDM2, MMP7, MMP14,
MUC4, NGFR, CCN3, DDR2, PDGFRB, SERPINF1, S100B, SATB1, SELP, SLC2A1, SLC6A8, STAT1, TERT, TIAM1, TLR4, TFPI2, MIA, TNFSF10, HSPB3, GDF15, YAP1, LYVE1, MMRN1, SF3B1, EIF5A2,
CMPK2, LIAT1, MIR143, MIR203A, MIR210, ADAM8, ADAM10, AGER, ANGPT1, ANGPT2, ARHGDIB, BMP4, BRCA2, CALCR, CASP8, CASR, CDC42, CDX2, CHI3L1, CCR5, CTSK, DCN, DPYD, DPYSL3, RCAN1,
EIF4E, F2R, FGF2, VEGFD, FOXC2, GPI, HNF4A, HSPB1, HSPB2, IFI27, ITGB1, ITGB4, L1CAM, LGALS3BP, LMNA, TACSTD2, SMAD2, SMAD3, MLH1, MME, DRG1, NEDD9, NFE2L2, OSM, SERPINB2,
PGF, PLK1, POMC, MAP2K7, PRL, PSMD9, ROS1, SAI1, CCL5, CCL18, SDHD, SOX4, SOX9, SPARC, STAT5A, AURKA, SYP, SYT1, TRBV20OR9-2, TEK, THBS1, TMPRSS2, TMSB4X, TOP2A, TSHR,
NCOA3, TNFRSF11A, IQGAP1, ABCG2, SEMA3E, ABCB6, DLC1, ZNRD2, HTATIP2, OLFM4, DCTN6, LILRB1, DICER1, SEC14L2, TMED7, ANGPTL4, VTA1, CMPK1, NDRG2, PPP1R2C, CD276, BRMS1L, HAVCR2, ZEB1-AS1, LYPD5,
TICAM2, MIR100, MIR122, MIR139, MIR155, MIR17, MIR200B, MIR204, MIR30A, MIR93, TMED7-TICAM2, LINC02605, H3P23, ALCAM, ALOX5, ALOX15, ANXA1, BIRC5, FAS, ARR3, B2M, BTG1, BUB1, TSPO, VPS51,
CD68, CDK4, CDKN1A, CDKN1B, CDKN2B, CDKN3, CEBPD, CCR6, CCR7, COMP, CLDN3, CRK, CXADR, DAG1, DAP, DAPK1, E2F1, LPAR1, EEF1B2P2, EIF1AX, EPHA3, ERCC1, EWSR1, FASN, FGFR4,
FHL2, FOXC1, FUT8, GJA1, GLI1, CXCR3, GPX3, NR3C1, GSTP1, GUSB, HLA-B, HLA-E, HLA-G, HMMR, HMOX1, FOXA1, HOXB7, IGFBP2, CXCR2, IL17A, ILK, ITGA2, ITGA3, ITGAM, KRT8,
LAMC2, LOXL2, MAGEA3, SCGB2A2, MMP3, MSH2, MUC2, MYD88, CEACAM6, NME2, NOS2, NTRK1, ROR1, P2RX7, PRKN, PDCD1, PIN1, PLCG1, SRGN, PRKAA2, PRKAR1A, PTK6, PVR, RAD51, RAF1,
RELA, RPE65, S100A7, S100A9, CCL20, CXCL5, SELE, SKP2, SLC1A5, SNCG, SOX10, SPG7, SRC, SSTR4, STAT5B, STIM1, SYK, TSPAN8, TPO, TSC2, TYRP1, UVRAG, VHL, VWF, XRCC1,
PAX8, SCLC1, FZD7, RIPK1, TNFSF14, NRP1, MBD2, LGI1, PTTG1, KLF4, ATG5, KLK4, NR1I3, TRIM28, TRIM13, SPON2, NES, SEPTIN9, MLLT11, CKAP4, SLC38A3, IL24, SOX30, RASSF1, KLRK1,
EPB41L3, SATB2, ANGPTL2, PRAME, SLC39A6, SPDEF, NOC2L, LAT, AGO2, BHLHE22, FOXP3, SOST, MAGEC2, IL23A, NLK, TLR9, TET2, KDM3A, NTN4, GORASP1, SMYD3, WNK1, FSD1, MUL1, VTCN1,
PDCD1LG2, FSD1L, PLPP5, KISS1R, ANKRD30A, DNER, TP53INP1, CBLL2, DDX53, MIR141, MIR148A, MIR183, MIR186, MIR19A, MIR20A, MIR214, MIR221, MIR223, MIR23B, MIR27A, MIR29B1, MIR29B2, MIR34B, MIR96, MIR335,
MIR338, MIR371A, MIR375, MIR4435-2HG, MIR491, CXADRP1, KLRC4-KLRK1, ACTG2, ADRA1A, ADRA2B, TLE5, AHR, ANG, XIAP, ARF6, RHOC, ARRB1, ATF4, ATRX, BCAT1, BDNF, CEACAM1, PRDM1, BMPR1A, BRS3,
RUNX1, CD19, CD38, ENTPD1, CD81, ADGRE5, CDH2, CDH17, CDK2, CDK8, CDKN1C, CDR2, CFL1, CMA1, CCR1, CCR4, COL1A1, COL11A1, ATF2, CRIP1, CRKL, CRP, CTBP1, CTSB, CTSS,
CYP2B6, CYP24A1, CYP27B1, DAXX, ACE, DDX3X, TIMM8A, DHFR, DIO3, DNMT1, DPT, DSC2, DUSP4, TYMP, ECM1, EDN1, EDNRA, EDNRB, EGR1, EMP1, ENO2, EPHA8, EPHB4, EREG, ESR2,
ESRRA, ETV5, EYA2, FBLN1, FER, FGFR3, FHIT, FLI1, FLNB, FPR2, FZD2, GDF1, GFAP, GH1, GHR, GJB1, GNAQ, GPER1, GPR42, GRP, GSK3B, GSTM3, GZMB, HDGF, HLA-DQB1,
HMGA1, HNRNPK, HOXA9, HSF1, HSPA9, HTC2, IDH2, IFNA1, IFNA13, IL1A, INSM1, INSR, PDX1, ITGA2B, ITGAV, ITGB3, KRT7, LEPR, LRP5, LUM, NAA10, SMAD7, MGAT5, MIF, FOXO4,
MMP10, MMP11, MMP12, MMP16, MPO, MRC1, ABCC1, MSH3, MSN, MST1, MT1A, MTHFR, MYCL, NEDD4, NOS1, NOS3, NOTCH3, NOTCH4, NTSR1, PRDX1, SERPINA5, SERPINA1, SERPINE2, PIK3C2B, PLAGL1,
PLRG1, PLXNA1, PODXL, POU2F2, POU3F3, PPP4C, PPY, PRKAA1, PRKAB1, PRKCA, PRKCB, PRKDC, KLK6, HTRA1, PTPN14, PTPRF, PTX3, PVT1, RAB5A, RAB27A, RAC1, MOK, RASA1, TRIM27, RNH1,
ROBO1, ROCK1, RPL10, RPS6KA3, S100A1, S100A2, S100A13, SCTR, CCL15, CCL21, CX3CL1, SDC1, SDCBP, SDHC, SFRP1, SFTPD, SHH, SIPA1, SIX1, SLC16A1, SLC22A3, SMPD1, SMS, SOAT1, SOD2,
SOX5, SPRR2A, SSTR2, SSX2, TAGLN, MAP3K7, PRDX2, TERF2, TFRC, TGFB2, TGFBI, TGFBR1, THBS2, TLR3, TSPAN7, TM7SF2, TNNT1, TPM1, TPMT, NR2C2, VASP, VCAM1, WARS1, WNT5A, XIST,
XRCC3, ZNF217, PTP4A1, FZD5, AIMP2, ADAM12, ALX1, SLC7A5, TKTL1, AXIN1, FZD1, GEMIN2, MAP4K3, PARG, LGR5, DEGS1, STC2, USO1, AKR1C3, TNFRSF25, MBTPS1, ADAM9, TNFRSF10A, INPP4B, NRP2,
SOCS2, CCN4, NR1I2, BUD31, BTRC, CLDN1, TMSB10, SCAF11, LPAR2, ZBED1, MAGI1, MSC, PIWIL1, ADGRG1, CD163, NHERF2, SLIT2, GRAP2, TBPL1, CXCL14, TRAF4, KEAP1, IQSEC1, CD302, TSPAN2,
TRAP1, PSMD14, STUB1, CRISP3, TUBB3, RACK1, IFITM3, GPNMB, FST, NXF1, SEMA4D, AHSA1, PDLIM5, IGF2BP1, GNA13, NFAT5, PPP1R13L, MAGED2, NISCH, ZHX2, SIRT2, PPRC1, USP22, PPWD1, TMED3,
TRAM1, BRD4, SUZ12, PADI4, AMACR, RNF19A, POLDIP2, WSB1, MYOF, LATS2, FOXD3, PELP1, DKK2, HPGDS, TMEM97, MCAT, EML4, MCTS1, NOB1, ATAD2, CPS1-IT1, RMC1, PKN3, TBX21, ADGRE2,
DERL2, NDUFA13, LEF1, ZDHHC2, CLDN18, GOLM1, TLR7, PTRH2, SHC3, UGT1A1, TRIM44, ESRP1, FNBP1L, PINX1, ANO1, IMP3, IL17RB, SLC39A4, ADCY10, RCC2, MUC13, PNPLA2, CD248, CEMIP, CBX8,
MIB1, CIP2A, CHD8, PRUNE1, OPRPN, SENP2, PERP, NOD2, MARCKSL1, PEAK1, PDGFD, TET1, NECTIN4, VMP1, AFAP1-AS1, ORAI1, WDR20, FOXQ1, CYTOR, BUD23, CTHRC1, BATF2, MUCL1, CMTM3, SLCO6A1,
MAGEC3, CTCFL, RSS, AGR3, MAGEB6, FSIP1, PCSK9, BCL6B, ASPM, RAB37, HCAR2, GSTK1, USP17L2, HAGLR, CASC15, MIRLET7C, MIR106B, MIR130B, MIR132, MIR15B, MIR182, MIR185, MIR188, MIR192, MIR195,
MIR217, MIR224, MIR23A, MIR25, MIR29A, MIR301A, MIR31, MIR34C, MIR7-1, MIR7-2, MIR7-3, MIR99A, MIR17HG, MIR133B, MIR328, MIR372, MIR373, MIR374A, MIR382, PHGR1, UCA1, NME1-NME2, SNHG20, MIR622, MIR92B,
CCR2, MIR708, UBE2CP3, COMMD3-BMI1, CCAT2, IATPR, A2M, NAT2, AADAC, ABL1, ACACA, ACR, ACP3, ACVR2A, ADORA1, PARP1, ADRB2, AEBP1, AGTR1, AIF1, ALDH3A1, ALPI, ALPP, AMBP, AMFR,
ANXA3, ANXA4, ANXA5, APAF1, APEX1, APLP1, APLP2, APOA1, APP, FASLG, SHROOM2, AQP4, AQP5, RHOA, RND3, ARNT, ARSA, ARSF, ASIP, ASPA, ATF3, ATP6V0C, ATP7A, AZGP1, BACH1,
BAG1, BAK1, BAX, BCL6, BCYRN1, BGLAP, BGN, BLM, BMP2, BMP6, BMP7, BMPR2, BNIP3, BOK, FOXL2, BST2, KLF9, BTF3, BTF3P11, BUB1B, C3, C5AR1, CA12, CACNA1A, CALB2,
CALD1, CALM1, CALM2, CALM3, CALU, CAMP, CANX, CAPN3, CASP3, CAT, RUNX1T1, CBFA2T3, CCK, KRIT1, CCNE1, CD1A, CD3D, CD6, CD9, MS4A1, CD22, CD28, CD80, CD34, CD40,
CD58, CD59, CD63, CD70, CD74, CDK1, CDC20, CDH6, CDH9, CDK7, CDKN2C, CDR1, CDSN, CEBPA, CEBPB, CELP, CETN1, CETN2, CTSC, CHD1, CHD4, CHEK1, CHKA, CISH, CKS1B,
CKS2, CLCN3, CLCN4, PLK3, CNTN1, COL1A2, COL5A1, COL11A2, COL15A1, KLF6, MAP3K8, CPE, CLDN7, CRABP2, CREB1, CREM, CRY1, CRY2, CRYAB, CSF1R, CSF3, CSH1, CSH2, CSNK2A2, VCAN,
CSPG4, CST1, CST6, CSTA, CTAG1B, CTNND1, CTSL, CTSO, CUX1, CYC1, CYLD, CYP2D6, CYP3A4, CYP3A5, DACH1, DCX, AKR1C1, DDIT3, DDX6, DES, DHCR24, CYB5R3, DIAPH1, DLD, DLX2,
DLX6, SARDH, DRD2, DSP, DSPP, SLC26A2, DUSP1, DUSP2, DVL1, DVL3, E2F3, GPR183, ECT2, EFNA1, EGR3, EIF4A2, EIF4G1, ELANE, ELAVL2, ELF3, ELN, EMP2, EP300, EPHB3, EPS8,
ERBB4, ERCC5, ETS2, ETV1, EYA1, F2, F2RL1, F2RL2, F7, F13A1, FABP4, FABP7, FANCC, FAP, FAT2, FBN2, FBP1, FES, FGF3, FGF4, FGF9, FGF13, FGR, FKBP5, FOXG1,
FOXF1, FOXF2, FLNA, FOS, FOSB, FSHR, FUCA1, FUS, FUT3, FUT4, FUT7, FYN, G6PD, XRCC6, GABPA, GAGE7, B4GALNT1, GAPDH, GAS6, GATA2, GATA4, GATA6, GCG, GCK, KAT2A,
OPN1MW, GDF2, MSTN, GFPT1, GJB2, GPC3, GLB1, GLDC, GLI2, GLS, GLUD1, GLUL, GNA11, GNA12, GNB3, GNRH1, GOLGA4, GPR12, UTS2R, GPR18, GPR34, FFAR1, GPT, GRB7, GRB14,
GRN, GRM1, GRM4, CXCL2, MSH6, GTF2H1, GTF2I, H2AZ1, H3-3A, H3-3B, HSD17B10, HAS1, HAS2, HAS3, HCRT, HCRTR1, HTT, HDAC1, NRG1, HIP1, HLA-C, HLA-DOA, HLA-DQA1, HLA-DRB1, HLA-DRB3,
NR4A1, FOXA2, ONECUT1, HNRNPA2B1, HOXA5, HOXB8, HOXD8, HPGD, HPN, HPRT1, AGFG1, HRC, PRMT1, HES1, HSD3B1, HSPA1A, HSPA1B, HSPA8, HSPD1, HTR1D, IAPP, IBSP, ICAM3, ID1, ID3,
IDH1, IFI16, IFIT3, IFNAR1, IFNB1, IGF2, IGFBP5, IGFBP7, IL1RN, IL2RA, IL2RB, IL2RG, IL4, IL5, IL6R, IL7R, CXCR1, IL10RA, IL11, IL12B, IL13RA2, IL15, FOXK2, IMPDH2, ING1,
CXCL10, INSRR, ITGA6, IRF2, IRF7, IRS1, ISG20, ISL1, ITGA4, ITGA7, ITGAE, ITGAL, ITGB2, EIF6, ITGB6, ITGB8, ITK, JAK3, JARID2, JUN, JUNB, JUND, KCNH1, KCNJ6, KCNQ1,
KIF5B, KLK2, KLRD1, KIFC1, KRT6A, KRT13, KRT14, KRT18, LAD1, LAG3, LAMA4, LAMP1, RPSA, LDHB, LIF, LIFR, LIMK1, LIPA, LORICRIN, LOXL1, LPL, LRPAP1, LSAMP, MAGEA1, MAGEA2,
MAGEA4, MAP1B, MAPT, MATN3, MB, MCL1, SMCP, MDM4, MAP3K1, MAP3K5, RAB8A, MEST, SCGB2A1, MGAT3, MGP, CD99, MIP, MITF, MKI67, TRPM1, MMP8, MMP15, MMP17, ALDH6A1, CD200,
MSI1, MSMB, MST1R, MT1E, MT1H, MTAP, MT-ND6, MUC5AC, MMUT, MYB, MYBL2, MYH9, MYH11, MYLK, MYO1C, MYO1E, MYO7A, MYOD1, NAB2, HNRNPM, NAP1L1, NEU1, NEUROG1, NF2, NFATC2,
NFIB, NHS, NKX2-2, NNAT, GNE, NONO, NPY, NOTCH2, NPC1, NPTX2, NTRK2, ROR2, NTS, ODC1, OPCML, ORM2, OSBP, FURIN, PAFAH1B1, PAK1, PAWR, PAX2, PAX3, PBX3, PCBP1,
PCSK1, PDC, PDE4A, PDE4D, ENPP2, SLC26A4, PF4, PFKFB3, PFKFB4, PFN1, PFN2, PGD, PGK1, PHB1, PIGR, PI4KA, PIP, PITPNA, PKD1, PKM, PLAUR, PLD2, PLOD1, PLXNB1, PML,
PMP22, POLD1, POLE, POLH, PON1, POU2F1, POU3F2, POU3F4, PPA1, PPARD, MED1, PPIA, PPM1A, PPP1CB, PPP1R1A, PPP2R1A, PPP3CA, PRKAR2B, PRKCD, PKN1, PRKCZ, MAPK6, MAPK8, MAP2K1, PRNP,
PROX1, LGMN, PRSS3, RELN, KLK7, PRSS8, PSMA5, PSMB8, PSMB10, PSMD4, PTBP1, PTGDS, PTGER3, PTH, PTGS1, PTN, PTPN1, PTPN6, PTPN11, PTPRB, PTPRC, PTPRM, NECTIN1, PXN, PYGM,
RAB27B, RAG1, RAG2, RANBP1, RAP1GAP, RARB, RASGRF1, RASGRF2, RB1, RBBP6, RBBP8, RDX, REN, RENBP, RHD, RHO, RNASE3, RNF2, RNU1-4, RNY1, RORB, RPL36A, RPLP1, RPS6KA1, RPS15A,
RRM2, CLIP1, S100A10, SAG, MAPK12, TSPAN31, ATXN7, CCL3, CCL19, CXCL6, CXCL11, SELPLG, SEMA3F, SRSF1, SRSF5, SRSF6, SGCB, SGCG, SGK1, SH3BGRL, SH3GL1, SH3GL2, FBXW4, SI, ST6GAL1,
SIM1, SLC2A3, SLC6A12, SLC9A1, SLC19A1, SLC22A1, SLC22A2, SLPI, SMARCA1, HLTF, SMARCB1, SMARCE1, SNTA1, SORD, SOS1, SP1, SPAM1, SRD5A2, SRI, SRF, SRPK2, SSTR1, SSTR5, SSX1, SS18,
ST14, STAT6, STC1, STK3, ABCC8, ADAM17, TAP1, TAPBP, SERPINA7, TBX2, TCEA1, HNF1B, CRIPTO, CRIPTO3, TDO2, TERF1, TFAP2A, TFF2, TFF3, TFPI, TGFA, TGFB3, TGIF1, THBD, THRSP,
THY1, KLF10, TJP1, TLR1, CLDN5, TNFAIP1, TNFRSF1A, TNNC1, TP53BP2, TPD52, TPT1, TRAF2, TRAF6, TRPC5, TSG101, TTC4, TTF1, TNFSF4, TYRO3, UCHL1, UGDH, UGT2B15, UGT2B17, UGT8, USP4,
UPK2, UQCRFS1, KDM6A, VBP1, VCL, VIP, VRK1, VTN, WIPF1, WEE1, NSD2, WNT7A, WNT10B, XBP1, XPO1, YY1, ZKSCAN1, PCGF2, TRIM25, ZNF185, PRDM2, BTG2, LEPQTL1, PLA2G7, TUSC3,
NR4A3, MLLT10, FOSL1, PTP4A2, FGF23, USP5, CLLS2, GPR68, CDR3, TAM, DVL1P1, SMC1A, ARID1A, AXIN2, CDC45, FZD6, FZD8, HYAL3, SPARCL1, ULK1, NR0B2, CUL4A, KLF11, SEMA7A, RGS5,
PPM1D, ELP1, COPS3, CBX4, API5, LMO4, MADD, PLPP1, HSD17B6, SOCS1, DYNLL1, IRS2, EIF3A, EIF3H, EIF3I, VAMP8, BECN1, PEA15, HYAL2, URI1, GPAA1, TNFSF12, TNFSF9, ADAM23, RIPK2,
TNFRSF6B, DLK1, TNFRSF10C, TNFRSF10B, FGF17, CFLAR, CCN5, ALKBH1, KAT2B, APLN, ARHGEF7, SPHK1, SQSTM1, MTMR3, MTMR2, PLOD3, SELENBP1, F2RL3, SOCS3, TM4SF5, ARTN, GPRC5A, ANGPTL1, CLDN2, DNAJA3,
LATS1, INA, SLC16A4, SLC16A3, PDLIM1, PDCD5, NEURL1, MYOM2, ARHGEF2, AURKB, MTA2, CRLF1, DHRS3, AIMP1, PDLIM7, CD83, TRIP10, KL, LPXN, NCR1, MED23, AIM2, MAP4K4, EIF2AK3, GGPS1,
CHST3, ROCK2, SLC4A7, ADAMTS2, BAG3, PTGES, RAB3D, CHD1L, BCAR1, GTF2IRD1, APOBEC3B, NCOR1, ABCG1, RGS6, CLCA2, ISG15, CTR9, MDC1, SDC3, DEPDC5, HERPUD1, RAB11FIP3, HDAC9, SNPH, HDAC4,
MTSS1, BMS1, TOMM20, RB1CC1, MELK, FARP2, NUAK1, AP5Z1, G3BP2, ATP2C2, DLEC1, MVP, DGCR2, CASP8AP2, SCO2, ABI1, HDAC6, CHAF1A, PARP3, RANBP9, HUWE1, GPC6, ACTR3, ARPC2, HIPK3,
ACTR1B, RBM5, TNK2, TOPORS, OLIG2, CD96, SPRY2, RAMP2, RAMP3, EFS, RGS19, TRAIP, TUBA1B, RBM14, MCRS1, FAM3C, HAX1, MERTK, HOXB13, SEC23A, CAP2, MYBBP1A, FBLN5, CIB1, ARL6IP5,
CXCL13, MRPL28, GNLY, SORBS1, TRIM3, TRIM16, IGF2BP3, CAMKK2, KHDRBS1, CD226, DLL3, KDM5B, IQGAP2, CCR9, WASF3, TUBGCP2, ADAM28, TSPAN9, NMU, PPARGC1A, MALT1, FASTK, SUB1, RALBP1, CBX1,
STIP1, SDS, RAB31, TOPBP1, TRIM31, DNAJB4, ADAMTS5, PTPRT, IL1RAPL1, PLAAT3, HHLA2, FSTL1, PSIP1, WDHD1, WIF1, FZD10, GALNT5, PADI2, KLF12, KLF8, SLCO2B1, CD300A, ECD, NID2, PHLDA1,
PUF60, ZNF652, VASH1, NLRP1, MLXIP, FAIM2, KDM4B, WDTC1, SMG1, CDK19, PLXND1, CYFIP1, KAZN, EXOC7, WWC1, TRIM2, NEDD4L, SYNM, SRGAP2, SIK3, COTL1, SIRT4, SIRT3, NCS1, ICMT,
POFUT1, SLC39A14, CABIN1, GTPBP4, LPAR3, ARL2BP, OPN3, CORO1C, CD2AP, NUP62, LDOC1, RAB38, CADM1, TFIP11, PANX1, RASGRP3, RAB3GAP2, BAMBI, KLK5, HECTD1, POT1, KANK2, UNC50, SNED1, LRIG1,
SS18L1, DNM3, RGS22, FBXO4, NUPR1, HEYL, AGO1, GREM1, GAGE12I, GPR160, SND1, LAMP3, B3GAT1, CACYBP, DKK4, NAAA, IL37, PDCD4, TOX3, P2RY10, RABGEF1, SGSM3, SLCO1B3, IGHV1-12, MAGEH1,
LINC00339, CFAP20, NXT1, MYLIP, CARD10, SENP1, EEF2K, A1CF, LMCD1, HUNK, NT5C, PIK3R4, IL22, DEF6, ARHGEF4, PCA3, ASAP1, VPS36, GMNN, LAP3, ATL1, MLXIPL, ING4, SDF4, JPT1,
EGFL7, DCTN4, CKLF, ABI3, GASK1B, TNFRSF12A, DACT1, ZBTB7A, UBR5, ANGPT4, TRPV2, AMOTL2, POLK, LIMA1, SIRT7, CYRIB, GDE1, RASD1, ZFR, TPPP3, RAB23, ARID4B, RSF1, PTOV1, IL20RA,
DCUN1D1, NANS, ERRFI1, SOX18, CYTL1, FBXW5, RETREG1, PLEKHA5, RBM47, DDX49, DLL4, UGT1A7, LZTFL1, TMED9, LY6K, FBLIM1, RNF111, TRPM4, TRIT1, TRPM7, ANKHD1, SOHLH2, BANP, MARCHF1, FKBP14,
MOCOS, SLC52A1, KIF26B, PBRM1, TRIM62, FBXW7, SYNJ2BP, LAPTM4B, HJURP, STYK1, TMEM176A, LGR4, HES6, OTUB1, DEPDC1, KDM4D, CCDC88A, TENM3, HHAT, RCOR3, FOXJ2, UNC45A, ZC4H2, SULF2, MYDGF,
TEX11, LRRC8A, PARD3, METTL3, LTB4R2, CCL28, RETN, SLC2A4RG, TCIM, SH3GLB2, PMEPA1, MFF, SLC12A9, CTNNBIP1, GOPC, CD177, SLURP1, SALL4, THAP11, VANGL2, SMAGP, PBXIP1, AICDA, SLC12A5, USP28,
EPB41L5, METTL14, TRIB3, HAMP, RBPJP4, CXCL16, IL21, TRPV4, ZNF350, PBOV1, HPSE2, MIIP, BCORL1, SMOC2, SEMA4A, RAB17, RHBDF1, SOX17, HHIP, DCLRE1C, FNDC3B, IL25, MRPL40, GATM, STK33,
ZBTB10, CYREN, AHNAK, CHAC1, MMP28, BIRC7, SLC52A2, GALNT14, FAT4, RHBDF2, TBL1XR1, LIN28A, SHCBP1, HAND2-AS1, MMRN2, CAMKMT, NANOG, ATAT1, WLS, GRHL2, ASRGL1, NUBPL, CPEB4, ZKSCAN3, CXXC4,
ITIH5, HM13, MAGED4B, MAP1LC3B, PPP1R14C, KIF18A, BCL2L12, SESN2, TRAPPC9, SLC4A9, ROPN1L, SPRTN, CCDC8, MAGT1, KAT8, LOXL4, RHBDD1, MRI1, MIEN1, ECRG4, PROK1, RAB11FIP4, SYVN1, FNDC1, SPINK7,
SPZ1, KDM2B, HINT2, PPP1R9B, LOXL3, GPAT3, ABHD14B, MIR503HG, PARP10, MFSD2A, MIR22HG, SACK1A, SNHG12, STON2, RPPH1, UNC5A, TMEM41A, CARMIL3, SPSB3, IL33, ESAM, DERL3, MYOCD, HTRA3, PRRT2,
CMTM7, CDCA5, AHNAK2, TMEM106A, AZIN2, LACTB, MAL2, FMNL2, FBXO32, ATG4A, UHRF2, MIMS2, NIBAN1, ANIB1, TWIST2, CYCSP25, TMEM52B, SP7, JDP2, ZG16B, KLF17, TSACC, DRAM2, CIMIP1, CD200R1,
OCIAD2, TAAR1, GPR119, LINC00261, OR51E1, PIWIL4, PWAR1, IL23R, SATB2-AS1, UPP2, CMTM8, DAB2IP, FEZF1-AS1, PEBP4, ESCO2, PRUNE2, C16orf82, ADGRF3, RASSF6, IMMP1L, CADM4, CYP4Z1, APOBEC3A, PIKFYVE, SPRED2,
TRIM65, TIGIT, HIPK1, MED19, CCNY, SPATA19, MPEG1, LTO1, MARCHF8, GPC2, FOXK1, SEMA3D, CTAG1A, RICTOR, ZBTB38, CADM2, NPNT, TAB3, FDCSP, MAGEA2B, H19, NEAT1, SLC46A3, CXCL17, HOXA-AS2,
DLX6-AS1, SCARA5, YIPF6, TRIM59, ADGRE4P, CLEC4G, LINC01139, GADL1, RSPO2, PWAR4, HCN1, PTCHD3, NCR3LG1, SBSN, LINC-PINT, KMT5A, NANOGP8, DPP10-AS1, LIN28B, USP17L9P, LINC00997, MIRLET7B, MIR106A, MIR125A, MIR130A,
MIR136, MIR137, MIR142, MIR144, MIR150, MIR18A, MIR184, MIR187, MIR193A, MIR197, MIR198, MIR199B, MIR206, MIR211, MIR215, MIR216A, MIR219A1, MIR22, MIR222, MIR28, MIR296, MIR30B, MIR320A, MIR33A, MIR95,
MIR99B, TNFSF12-TNFSF13, PIM3, PLIN5, PIWIL3, LINC01191, XRCC6P5, MIR135B, MIR148B, MIR302D, MIR326, MIR337, MIR340, MIR345, MIR367, MIR376C, MIR196B, TRIM72, MIR378A, MIR424, MIR449A, MIR20B, MIR433, MIR451A, MIR485,
MIR146B, MIR494, MIR496, MIR519D, MIR504, MIR506, LINC00589, MIR483, LEF1-AS1, GAGE12G, XAGE1B, XAGE1A, OCM, MIR542, MIR552, MIR574, MIR577, MIR584, MIR589, MIR592, MIR612, MIR624, MIR625, MIR630, MIR646,
MIR647, MIR652, MIR655, SSX2B, MAGED4, USP17L24, USP17L25, USP17L26, USP17L27, USP17L28, USP17L29, USP17L30, OPN1MW2, DNLZ, KRT8P3, HULC, SPANXB1, NBAT1, STXBP5-AS1, GAGE12C, GAGE12B, GAGE12E, GAGE12F, MIR675, MIR300,
MIR876, MIR665, MIR216B, MIR885, MIR944, SLCO4A1-AS1, ZNF667-AS1, GAGE12D, MIR1224, HEY, CASC11, MIR1275, MIR1182, MIR1246, MIR1271, MIR1203, MIR1226, MIR1179, MIR548K, HOTTIP, MIR514B, MIR4262, MIR3650, LINC01672, LUCAT1,
GAS5-AS1, MIR210HG, ID2-AS1, DSCAM-AS1, OCLN, LINC01210, RBM14-RBM4, TMX2-CTNND1, MIR4427, PCAT1, MIR5100, MIR5698, LINC-ROR, TRERNA1, APOBEC3A_B, COMETT, OPN1MW3, LINC01939, LNCNEF, MIR6852, MIR1199, TP53COR1, PAUPAR, PCAT29, NKILA,
MUC5B-AS1, H3P9
